Organism: Mus musculus
Source: Mouse Genome Informatics, Mammalian Phenotype annotations of single-gene genotypes

Genes whose perturbation gives this phenotype (120):
- Acta2 (actin alpha 2, smooth muscle, aorta): Acta2<tm1Rjs>/Acta2<tm1Rjs> PMID:16723488
- Agtpbp1 (ATP/GTP binding protein 1): Agtpbp1<pcd>/Agtpbp1<pcd> PMID:21824473
- Aipl1 (aryl hydrocarbon receptor-interacting protein-like 1): Aipl1<tm1Mad>/Aipl1<tm1Mad> PMID:15582159
- Asic3 (acid-sensing ion channel 3): Asic3<tm1Pho>/Asic3<tm1Pho> PMID:19117938
- Asrgl1 (asparaginase like 1): Asrgl1<em1Xjz>/Asrgl1<em1Xjz> PMID:35118070
- Atoh7 (atonal bHLH transcription factor 7): Atoh7<tm2Gan>/Atoh7<tm2Gan> PMID:23293286
- Atp8a2 (ATPase, aminophospholipid transporter-like, class I, type 8A, member 2): Atp8a2<tm1Rsmy>/Atp8a2<tm1Rsmy> PMID:24413176
- Bbs1 (Bardet-Biedl syndrome 1): Bbs1<tm1Vcs>/Bbs1<tm1Vcs> PMID:18032602
- Bbs10 (Bardet-Biedl syndrome 10): Bbs10<tm1.2Vmar>/Bbs10<tm1.2Vmar> PMID:26273430
- Bsg (basigin): Bsg<tm1Tmu>/Bsg<tm1Tmu> PMID:10967074
- C1qtnf5 (C1q and tumor necrosis factor related protein 5): C1qtnf5<tm1.1Itl>/C1qtnf5<+> PMID:21349921
- Cabp4 (calcium binding protein 4): Cabp4<tm1Kpal>/Cabp4<tm1Kpal> PMID:15452577
- Cacna1f (calcium channel, voltage-dependent, alpha 1F subunit): Cacna1f<nob2>/Cacna1f<nob2> PMID:16597347; Cacna1f<nob2>/Y PMID:16597347
- Cacna2d4 (calcium channel, voltage-dependent, alpha 2/delta subunit 4): Cacna2d4<lob>/Cacna2d4<lob> PMID:11053310; Cacna2d4<lob>/Cacna2d4<lob> PMID:16877424
- Ccdc66 (coiled-coil domain containing 66): Ccdc66<Gt(E021F10)Wrst>/Ccdc66<Gt(E021F10)Wrst> PMID:21680557
- Cep290 (centrosomal protein 290): Cep290<rd16>/Cep290<rd16> PMID:16632484
- Cerkl (ceramide kinase-like): Cerkl<em1Gmar>/Cerkl<tm1.1Geno> PMID:32658961
- Cfap418 (cilia and flagella associated protein 418): Cfap418<em3Jyang>/Cfap418<em3Jyang> PMID:29440555
- Chm (CHM Rab escort protein): Chm<tm1.2Seab>/Chm<+> PMID:16410831; Chm<tm1.3Seab>/Chm<+> PMID:16410831
- Clcn2 (chloride channel, voltage-sensitive 2): Clcn2<nmf240>/Clcn2<nmf240> PMID:20071672; Clcn2<nmf289>/Clcn2<nmf289> PMID:28859131
- Cngb1 (cyclic nucleotide gated channel beta 1): Cngb1<tm1.1Biel>/Cngb1<tm1.1Biel> PMID:15634774; Cngb1<tm1Sjpi>/Cngb1<tm1Sjpi> PMID:19339551; Cngb1<tm1.1Glf>/Cngb1<tm1.1Glf> PMID:21123569
- Cplx4 (complexin 4): Cplx4<tm1Bros>/Cplx4<tm1Bros> PMID:19386896
- Crx (cone-rod homeobox): Crx<tm1Clc>/Crx<tm1Clc> PMID:10581037; Crx<Rip>/Crx<+> PMID:24382353; Crx<em1Smgc>/Crx<+> PMID:37963072
- Ctnna1 (catenin alpha 1): Ctnna1<Tvrm5>/Ctnna1<Tvrm5> PMID:26691986; Ctnna1<Tvrm5>/Ctnna1<+> PMID:26691986
- Dab1 (disabled 1): Dab1<scm>/Dab1<scm> PMID:11580894
- Dag1 (dystroglycan 1): Dag1<tm3Kcam>/Dag1<tm3Kcam> PMID:19846701
- dde: dde/dde
- Egflam (EGF-like, fibronectin type III and laminin G domains): Egflam<tm1Tfir>/Egflam<tm1Tfir> PMID:18641643
- Elovl2 (ELOVL fatty acid elongase 2): Elovl2<em1Haml>/Elovl2<em1Haml> PMID:31943697
- Elovl4 (ELOVL fatty acid elongase 4): Elovl4<tm1Wked>/Elovl4<+> PMID:17356513; Elovl4<tm1Kzh>/Elovl4<+> PMID:17254625
- Eml1 (echinoderm microtubule associated protein like 1): Eml1<tvrm360>/Eml1<tvrm360> PMID:32221352
- Erc2 (ELKS/RAB6-interacting/CAST family member 2): Erc2<tm1Toh>/Erc2<tm1Toh> PMID:22933801
- Fscn2 (fascin actin-bundling protein 2): Fscn2<tm1Sykk>/Fscn2<tm1Sykk> PMID:16043865; Fscn2<tm1Sykk>/Fscn2<+> PMID:16043865; Fscn2<tm2Sykk>/Fscn2<tm2Sykk> PMID:16043865; 1 more
- Gabrr1 (gamma-aminobutyric acid type A receptor subunit rho 1): Gabrr1<tm1Nsp>/Gabrr1<tm1Nsp> PMID:12019334
- Gnat1 (G protein subunit alpha transducin 1): Gnat1<tm1Clma>/Gnat1<tm1Clma> PMID:11095744
- Gnb3 (guanine nucleotide binding protein (G protein), beta 3): Gnb3<tm1(KOMP)Vlcg>/Gnb3<tm1(KOMP)Vlcg> PMID:22895717
- Gng13 (guanine nucleotide binding protein (G protein), gamma 13): Gng13<tm1(KOMP)Vlcg>/Gng13<tm1(KOMP)Vlcg> PMID:25416620
- Gngt1 (guanine nucleotide binding protein (G protein), gamma transducing activity polypeptide 1): Gngt1<tm1Dgen>/Gngt1<tm1Dgen> PMID:18367617; Gngt1<tm1Ogk>/Gngt1<tm1Ogk> PMID:21632928; Gngt1<tm1Ogk>/Gngt1<+> PMID:21632928
- Gpr179 (G protein-coupled receptor 179): Gpr179<nob5>/Gpr179<nob5> PMID:22325362
- Grk1 (G protein-coupled receptor kinase 1): Grk1<tm1Citb>/Grk1<tm1Citb> PMID:10097103
- Grm6 (glutamate receptor, metabotropic 6): Grm6<nob3>/Grm6<nob4> PMID:18687716; Grm6<nob4>/Grm6<nob4> PMID:18687716; Grm6<nob3>/Grm6<nob3> PMID:18687716; 4 more
- Gt(ROSA)26Sor (gene trap ROSA 26, Philippe Soriano): Gt(ROSA)26Sor<tm1(SRF/VP16)Antu>/Gt(ROSA)26Sor<+> PMID:21552476; Gt(ROSA)26Sor<tm1(SRF/VP16)Antu>/Gt(ROSA)26Sor<tm1(SRF/VP16)Antu> PMID:21552476
- Guca1a (guanylate cyclase activator 1a (retina)): Guca1a/Guca1b<tm1Jnc>/Guca1a/Guca1b<tm1Jnc> PMID:11493703; Guca1a<tm1.1Hunt>/Guca1a<+> PMID:21464903; Guca1a<tm1.1Hunt>/Guca1a<tm1.1Hunt> PMID:21464903; 1 more
- Guca1b (guanylate cyclase activator 1B): Guca1a/Guca1b<tm1Jnc>/Guca1a/Guca1b<tm1Jnc> PMID:11493703; Guca1b<tm1Amd>/Guca1b<tm1Amd> PMID:18723510
- Gucy2e (guanylate cyclase 2e): Gucy2e<tm1Gar>/Gucy2e<tm1Gar> PMID:10407028; Gucy2e<tm1Gar>/Gucy2e<tm1Gar> PMID:17255100; Gucy2e<cpfl9>/Gucy2e<cpfl9>
- Gucy2f (guanylate cyclase 2f): Gucy2f<tm1Wbae>/Gucy2f<tm1Wbae> PMID:17255100
- Hcar1 (hydrocarboxylic acid receptor 1): Hcar1<tm1Lex>/Hcar1<tm1Lex> PMID:31220454
- Impg2 (interphotoreceptor matrix proteoglycan 2): Impg2<em1Visu>/Impg2<em1Visu> PMID:32265257
- Irx6 (Iroquois homeobox 6): Irx6<tm1Chow>/Irx6<tm1Chow> PMID:23172916
- Kcnb1 (potassium voltage gated channel, Shab-related subfamily, member 1): Kcnb1<tm1Dgen>/Kcnb1<tm1Dgen> PMID:30820446
- Kcnv2 (potassium channel, subfamily V, member 2): Kcnv2<tm1.2(KOMP)Wtsi>/Kcnv2<tm1.2(KOMP)Wtsi> PMID:30820446
- Lca5 (Leber congenital amaurosis 5 (human)): Lca5<Gt(AG0283)Wtsi>/Lca5<Gt(AG0283)Wtsi> PMID:21606596
- Lpcat1 (lysophosphatidylcholine acyltransferase 1): Lpcat1<rd11>/Lpcat1<rd11> PMID:20713727; Lpcat1<rd11-2J>/Lpcat1<rd11-2J> PMID:20713727
- Lrit3 (leucine-rich repeat, immunoglobulin-like and transmembrane domains 3): Lrit3<tm1Lex>/Lrit3<tm1Lex> PMID:24598786
- Mertk (MER proto-oncogene tyrosine kinase): Mertk<tm1Gkm>/Mertk<tm1Gkm> PMID:12556419
- Mettl23 (methyltransferase like 23): Mettl23<em1Tiwata>/Mettl23<+> PMID:36099048; Mettl23<em1Tiwata>/Mettl23<em1Tiwata> PMID:36099048; Mettl23<em2Tiwata>/Mettl23<+> PMID:36099048; 1 more
- Mfrp (membrane frizzled-related protein): Mfrp<rdx>/Mfrp<rdx> PMID:21810984
- Mirc35hg (microRNA cluster 35, host gene): Mirc35hg<Gt(D016D06)Wrst>/Mirc35hg<Gt(D016D06)Wrst> PMID:23341629
- Mirc40: Mirc40<tm1Jzb>/Mirc40<tm1Jzb> PMID:28559309
- Mitf (melanogenesis associated transcription factor): Mitf<mi-vit>/Mitf<mi-vit> PMID:8631625
- Mpp4 (membrane protein, palmitoylated 4 (MAGUK p55 subfamily member 4)): Mpp4<tm1Tili>/Mpp4<tm1Tili> PMID:17341488
- Naglu (alpha-N-acetylglucosaminidase (Sanfilippo disease IIIB)): Naglu<tm1Efn>/Naglu<tm1Efn> PMID:17712420
- Ncam1 (neural cell adhesion molecule 1): Ncam1<tm1Cgn>/Ncam1<tm1Cgn> PMID:27103522
- Nmnat1 (nicotinamide nucleotide adenylyltransferase 1): Nmnat1<tvrm113>/Nmnat1<tvrm113> PMID:27207593
- nob10: nob10/nob10
- Nr2e3 (nuclear receptor subfamily 2, group E, member 3): Nr2e3<rd7>/Nr2e3<rd7> PMID:10805811
- Nrl (neural retina leucine zipper gene): Nrl<tm1Asw>/Nrl<tm1Asw> PMID:11694879; Nrl<tm1.1(Thrb)Df>/Nrl<tm1.1(Thrb)Df> PMID:21813673; Nrl<tm1.1Jcco>/Nrl<tm1.1Jcco> PMID:23319618
- Ntrk2 (neurotrophic tyrosine kinase, receptor, type 2): Ntrk2<tm1Rohr>/Ntrk2<tm1Rohr> PMID:10516311
- Nxnl1 (nucleoredoxin-like 1): Nxnl1<tm1.2Tlev>/Nxnl1<tm1.2Tlev> PMID:20139892
- Nxnl2 (nucleoredoxin-like 2): Nxnl2<tm1.2Tlev>/Nxnl2<tm1.2Tlev> PMID:22343139
- Nyx (nyctalopin): Nyx<nob>/Nyx<nob> PMID:9804152; Nyx<nob>/Nyx<nob> PMID:16597347; Nyx<nob>/Y PMID:16597347; 1 more
- Otx2 (orthodenticle homeobox 2): Otx2<tm12.1Asim>/Otx2<tm12.1Asim> PMID:24234651; Otx2<tm12.1Asim>/Otx2<+> PMID:24234651; Otx2<tm11Asim>/Otx2<+> PMID:24234651
- Pcare (photoreceptor cilium actin regulator): Pcare<tm1Kpal>/Pcare<tm1Kpal> PMID:25616964
- Pcdh15 (protocadherin 15): Pcdh15<av-5J>/Pcdh15<av-5J> PMID:16799054; Pcdh15<av-Jfb>/Pcdh15<av-Jfb> PMID:16799054; Pcdh15<em1Zma>/Pcdh15<em1Zma> PMID:34751129
- Pde6b (phosphodiesterase 6B, cGMP, rod receptor, beta polypeptide): Pde6b<atrd1>/Pde6b<tm1Eye> PMID:23946405
- Pde6d (phosphodiesterase 6D, cGMP-specific, rod, delta): Pde6d<tm1.1Wbae>/Pde6d<tm1.1Wbae> PMID:17496142
- Pex1 (peroxisomal biogenesis factor 1): Pex1<tm1.1Sjms>/Pex1<tm1.1Sjms> PMID:24503136
- Pitx2 (paired-like homeodomain transcription factor 2): Pitx2<egl1>/Pitx2<egl1>
- Plcb4 (phospholipase C, beta 4): Plcb4<tm1Dwu>/Plcb4<tm1Dwu> PMID:8962098
- Prickle3 (prickle planar cell polarity protein 3): Prickle3<em1Mxg>/Prickle3<em1Mxg> PMID:32516135; Prickle3<em1Mxg>/Y PMID:32516135; Prickle3<em1Mxg>/Prickle3<+> PMID:32516135
- Prom1 (prominin 1): Prom1<tm1Pec>/Prom1<tm1Pec> PMID:19228982; Prom1<rd19>/Prom1<rd19>; Prom1<tm1.1(DTA)Toko>/Prom1<tm1.1(DTA)Toko> PMID:25414197
- Prpf3 (pre-mRNA processing factor 3): Prpf3<tm1.1Eap>/Prpf3<tm1.1Eap> PMID:20811066; Prpf3<tm1.1Eap>/Prpf3<+> PMID:20811066
- Prph2 (peripherin 2): Prph2<tm1Nmc>/Prph2<tm1Nmc> PMID:11978760; Prph2<Nmf193>/Prph2<Nmf193> PMID:18763016; Prph2<Nmf193>/Prph2<+> PMID:18763016; 6 more
- Ranbp2 (RAN binding protein 2): Ranbp2<Gt(pGT0pfs)630Wcs>/Ranbp2<+> PMID:17069463
- rd21: rd21/rd21
- rd22: rd22/rd22
- rd25: rd25/rd25
- Rdh13 (retinol dehydrogenase 13 (all-trans and 9-cis)): Rdh13<tm1Xuxn>/Rdh13<tm1Xuxn> PMID:22605914
- Reep6 (receptor accessory protein 6): Reep6<em1Ruch>/Reep6<em1Ruch> PMID:27889058
- Reln (reelin): Reln<rl-2J>/Reln<rl-2J> PMID:11580894
- Rgs11 (regulator of G-protein signaling 11): Rgs11<tm1Lex>/Rgs11<tm1Lex> PMID:19535587
- Rgs7 (regulator of G protein signaling 7): Rgs7<tm1Lex>/Rgs7<tm1Lex> PMID:19535587
- Rgs9 (regulator of G-protein signaling 9): Rgs9<tm1Citb>/Rgs9<tm1Citb> PMID:10676965
- Rho (rhodopsin): Rho<tm1Phm>/Rho<tm1Phm> PMID:9020854; Rho<tm1Phm>/Rho<tm1Phm> PMID:16723493; Rho<tm1.1Kpal>/Rho<+> PMID:21224384; 4 more
- Rom1 (rod outer segment membrane protein 1): Rom1<tm1Mci>/Rom1<tm1Mci> PMID:10802659
- Rorb (RAR-related orphan receptor beta): Rorb<tm1.1Df>/Rorb<tm1.1Df> PMID:25296752; Rorb<tm1Mba>/Rorb<tm1Mba> PMID:25296752
- Rp1 (retinitis pigmentosa 1 (human)): Rp1<tm1Jnz>/Rp1<tm1Jnz> PMID:19657028; Rp1<tm1Eap>/Rp1<+> PMID:14507858; Rp1<tm1Eap>/Rp1<tm1Eap> PMID:14507858; 2 more
- Rp1l1 (retinitis pigmentosa 1 homolog like 1): Rp1l1<tm1Jnz>/Rp1l1<tm1Jnz> PMID:19657028
- Rp2 (retinitis pigmentosa 2 homolog): Rp2<tm1.2Asw>/Rp2<tm1.2Asw> PMID:23745007; Rp2<tm1.2Asw>/Y PMID:23745007
- Rpe65 (retinal pigment epithelium 65): Rpe65<tm1Tmr>/Rpe65<tm1Tmr> PMID:11528395; Rpe65<rd12>/Rpe65<rd12>; Rpe65<tm1Lrcb>/Rpe65<tm1Lrcb> PMID:17933883; 2 more
- Rpgr (retinitis pigmentosa GTPase regulator): Rpgr<tm1Wbrg>/Rpgr<tm1Wbrg> PMID:20007830; Rpgr<tm1.1Sgj>/Rpgr<tm1.1Sgj> PMID:22807293; Rpgr<tm1.1Sgj>/Y PMID:22807293
- Rpgrip1 (retinitis pigmentosa GTPase regulator interacting protein 1): Rpgrip1<tm1Tili>/Rpgrip1<tm1Tili> PMID:12651948; Rpgrip1<nmf247>/Rpgrip1<nmf247> PMID:19679561
- Rtbdn (retbindin): Rtbdn<tm1.1Itl>/Rtbdn<tm1.1Itl> PMID:29079576
- Sag (S-antigen, retina and pineal gland (arrestin)): Sag<tm1Jnc>/Sag<tm1Jnc> PMID:17194706
- Saxo6 (stabilizer of axonemal microtubules 6): Mdm1<m1J>/Mdm1<m1J> PMID:18805803
- Slc24a1 (solute carrier family 24 (sodium/potassium/calcium exchanger), member 1): Slc24a1<tm1Xen>/Slc24a1<tm1Xen> PMID:26246500
- Slc4a7 (solute carrier family 4, sodium bicarbonate cotransporter, member 7): Slc4a7<tm1Krtz>/Slc4a7<tm1Krtz> PMID:12808454
- Slc7a14 (solute carrier family 7 (cationic amino acid transporter, y+ system), member 14): Slc7a14<em1Jqu>/Slc7a14<em1Jqu> PMID:24670872
- Spata7 (spermatogenesis associated 7): Spata7<tm1Mrd>/Spata7<tm1Mrd> PMID:25398945
- Stra6 (stimulated by retinoic acid gene 6): Stra6<tm1Nbg>/Stra6<tm1Nbg> PMID:22467576
- Sv2b (synaptic vesicle glycoprotein 2b): Sv2b<tm1Baj>/Sv2b<tm1Baj> PMID:19381277
- Syne2 (spectrin repeat containing, nuclear envelope 2): Syne2<cpfl8>/Syne2<cpfl8> PMID:26066746
- Tmem135 (transmembrane protein 135): Tmem135<fun025>/Tmem135<fun025> PMID:27863209
- Trpm1 (transient receptor potential cation channel, subfamily M, member 1): Trpm1<tm1Lex>/Trpm1<tm1Lex> PMID:19861548; Trpm1<tm1Tfur>/Trpm1<tm1Tfur> PMID:19966281; Trpm1<rd15>/Trpm1<rd15>; 4 more
- Tubgcp4 (tubulin, gamma complex component 4): Tubgcp4<tm1Rzh>/Tubgcp4<+> PMID:31209365
- Tulp1 (TUB like protein 1): Tulp1<tm1Pjn>/Tulp1<tm1Pjn> PMID:10607826
- Unc13b (unc-13 homolog B): Unc13b<tm2Bros>/Unc13b<tm2Bros> PMID:22674279
- Usp45 (ubiquitin specific petidase 45): Usp45<em1Qzha>/Usp45<em1Qzha> PMID:30573563
- Vldlr (very low density lipoprotein receptor): Vldlr<rnv4>/Vldlr<rnv4>
- Whrn (whirlin): Whrn<tm1Tili>/Whrn<tm1Tili> PMID:20502675

Phenotype: abnormal rod electrophysiology
any functional anomaly of dark adapted vision mediated by the rods
Identifier: MP:0004021
Synonyms: abnormal scotopic response
Parent terms: is a abnormal eye electrophysiology
